Organism: Homo sapiens
Source: Rat Genome Database disease ontology annotations
Evidence codes: EXP inferred from experiment; IAGP association of genotype and phenotype; IEP expression pattern; ISO sequence orthology; ISS sequence or structural similarity

Genes annotated directly (77):
- CX3CR1 (C-X3-C motif chemokine receptor 1): susceptibility, IAGP PMID:24718616
- A2ML1 (alpha-2-macroglobulin like 1): EXP from CTD PMID:26121085; IAGP from ClinVar; IAGP from ClinVar PMID:16199547; 6 more | susceptibility, IAGP from OMIM
- GRIN2B (glutamate ionotropic receptor NMDA type subunit 2B): IAGP from ClinVar; IAGP from ClinVar PMID:25741868
- SETBP1 (SET binding protein 1): IAGP from ClinVar PMID:20436468; IAGP from ClinVar PMID:21037274
- EDAR (ectodysplasin A receptor): treatment, ISO PMID:31028034
- CXCL8 (C-X-C motif chemokine ligand 8): ISO PMID:10085040
- PLG (plasminogen): IAGP from ClinVar PMID:15269832; IAGP from ClinVar PMID:25741868
- IFNG (interferon gamma): IEP PMID:18266836; ISO PMID:16730398
- ASXL3 (ASXL transcriptional regulator 3): IAGP from ClinVar; IAGP from ClinVar PMID:25741868
- IL10 (interleukin 10): IAGP PMID:18560870; IEP PMID:23404508; ISO PMID:14500471; 2 more | susceptibility, IAGP PMID:17908769
- PLA2G6 (phospholipase A2 group VI): IAGP from ClinVar PMID:25741868
- ICAM1 (intercellular adhesion molecule 1): IEP PMID:20926702
- DYRK1A (dual specificity tyrosine phosphorylation regulated kinase 1A): IAGP from ClinVar; IAGP from ClinVar PMID:25741868; IAGP from ClinVar PMID:25944381
- SERPINA1 (serpin family A member 1): treatment, ISO PMID:2459981; ISO PMID:2473673
- SLPI (secretory leukocyte peptidase inhibitor): IAGP from ClinVar PMID:32709676
- IL1B (interleukin 1 beta): ISO PMID:10085040; ISO PMID:22173336
- IL2 (interleukin 2): disease progression, ISO PMID:7769948
- LTA4H (leukotriene A4 hydrolase): ISO PMID:20433028
- CAT (catalase): treatment, ISO PMID:22173336
- MED13L (mediator complex subunit 13L): IAGP from ClinVar; IAGP from ClinVar PMID:25741868
- FOXP1 (forkhead box P1): IAGP from ClinVar PMID:25741868; IAGP from ClinVar PMID:28492532
- IFIH1 (interferon induced with helicase C domain 1): IAGP from ClinVar PMID:25741868
- MRTFB (myocardin related transcription factor B): IAGP from ClinVar PMID:25741868
- CTSK (cathepsin K): ISO PMID:15179208
- MTOR (mechanistic target of rapamycin kinase): IAGP from ClinVar PMID:23636326
- CFB (complement factor B): ISO PMID:20065024
- CYSLTR2 (cysteinyl leukotriene receptor 2): ISO PMID:20433028
- EDARADD (EDAR associated via death domain): ISO PMID:31028034
- DEFB1 (defensin beta 1): ISO PMID:22072973
- IL17A (interleukin 17A): severity, ISO PMID:24664502
- SCN2B (sodium voltage-gated channel beta subunit 2): ISO PMID:12206256
- STXBP1 (syntaxin binding protein 1): IAGP from ClinVar; IAGP from ClinVar PMID:18414213; IAGP from ClinVar PMID:23708187; 2 more
- MUC5B (mucin 5B, oligomeric mucus/gel-forming): IEP PMID:14690056; ISO PMID:22539951
- C3 (complement C3): ISO PMID:19139190; ISO PMID:21502587
- MECOM (MDS1 and EVI1 complex locus): ISO PMID:26611891; ISS from MouseDO
- LRBA (LPS responsive beige-like anchor protein): IAGP from ClinVar PMID:25741868
- SPINK5 (serine peptidase inhibitor Kazal type 5): IAGP from ClinVar PMID:11511292; IAGP from ClinVar PMID:25741868; IAGP from ClinVar PMID:28492532
- SMAD6 (SMAD family member 6): IAGP from ClinVar PMID:25741868
- TLR2 (toll like receptor 2): IEP PMID:23380629; IEP PMID:24690988; ISO PMID:19414550; 1 more
- SCGB1A1 (secretoglobin family 1A member 1): ISO PMID:15799573
- OTOG (otogelin): IAGP from ClinVar PMID:25741868
- IL6 (interleukin 6): ISO PMID:10085040; ISO PMID:11165648; ISO PMID:21271590 | susceptibility, IAGP PMID:17908769
- DUSP1 (dual specificity phosphatase 1): treatment, ISO PMID:22610099
- DKC1 (dyskerin pseudouridine synthase 1): IAGP from ClinVar PMID:25741868
- CHAMP1 (chromosome alignment maintaining phosphoprotein 1): IAGP from ClinVar; IAGP from ClinVar PMID:25741868
- BTC (betacellulin): ISO PMID:12148846
- MBL2 (mannose binding lectin 2): IAGP PMID:16750996
- VEGFA (vascular endothelial growth factor A): ISO PMID:21271590; ISO PMID:22104377
- MUC1 (mucin 1, cell surface associated): ISO PMID:11576628
- OSMR (oncostatin M receptor): IAGP from ClinVar PMID:25741868
- RELA (RELA proto-oncogene, NF-kB subunit): IEP PMID:24690988
- PTH (parathyroid hormone): IEP PMID:23543299
- MUC5AC (mucin 5AC, oligomeric mucus/gel-forming): ISO PMID:11425202; ISO PMID:22539951
- EDA (ectodysplasin A): ISO PMID:31028034
- LTC4S (leukotriene C4 synthase): ISO PMID:20433028
- MUC4 (mucin 4, cell surface associated): IEP PMID:14690056; ISO PMID:11576628
- CDHR3 (cadherin related family member 3): IAGP from ClinVar; IAGP from ClinVar PMID:25741868; IAGP from ClinVar PMID:34322716; 1 more
- HIVEP2 (HIVEP zinc finger 2): IAGP from ClinVar; IAGP from ClinVar PMID:25741868; IAGP from ClinVar PMID:28492532
- A2M (alpha-2-macroglobulin): treatment, ISO PMID:2459981; ISO PMID:2473673
- ANKRD11 (ankyrin repeat domain 11): IAGP from ClinVar PMID:21782149
- CTSL (cathepsin L): ISO PMID:15179208
- TNF (tumor necrosis factor): ISO PMID:10085040; ISO PMID:18524391; ISO PMID:21818352; 1 more
- SYNCRIP (synaptotagmin binding cytoplasmic RNA interacting protein): IAGP from ClinVar PMID:25741868
- CSNK2A1 (casein kinase 2 alpha 1): IAGP from ClinVar; IAGP from ClinVar PMID:11574463; IAGP from ClinVar PMID:25741868
- CTSB (cathepsin B): ISO PMID:15179208
- LTB4R (leukotriene B4 receptor): ISO PMID:20433028
- C2 (complement C2): ISO PMID:20065024
- TLR4 (toll like receptor 4): IEP PMID:23380629; IEP PMID:24690988; ISO PMID:19586996
- PLAU (plasminogen activator, urokinase): treatment, ISO PMID:2473673
- MUC17 (mucin 17, cell surface associated): ISO PMID:11576628
- NOS2 (nitric oxide synthase 2): ISO PMID:18524391
- SCN2A (sodium voltage-gated channel alpha subunit 2): IAGP from ClinVar; IAGP from ClinVar PMID:12620097; IAGP from ClinVar PMID:15028761; 6 more
- SLC2A1 (solute carrier family 2 member 1): IAGP from ClinVar PMID:10980529
- MUC3A (mucin 3A, cell surface associated): ISO PMID:11576628
- CRP (C-reactive protein): treatment, IEP PMID:7724300
- IL1A (interleukin 1 alpha): ISO PMID:18524391
- PAK3 (p21 (RAC1) activated kinase 3): IAGP from ClinVar PMID:25741868

Genes annotated directly: IAGP from ClinVar (4):
- ADNP (activity dependent neuroprotector homeobox)
- PPP2R5D (protein phosphatase 2 regulatory subunit B'delta)
- PTCHD1 (patched domain containing 1)
- SCN8A (sodium voltage-gated channel alpha subunit 8)

Genes annotated directly: ISS from MouseDO (20):
- PHEX (phosphate regulating endopeptidase X-linked)
- DNAH5 (dynein axonemal heavy chain 5)
- NF2 (NF2, moesin-ezrin-radixin like (MERLIN) tumor suppressor)
- TBX1 (T-box transcription factor 1)
- NAGLU (N-acetyl-alpha-glucosaminidase)
- EYA4 (EYA transcriptional coactivator and phosphatase 4)
- ENPP1 (ectonucleotide pyrophosphatase/phosphodiesterase 1)
- CBY1 (chibby 1, beta catenin antagonist)
- BPIFA1 (BPI fold containing family A member 1)
- FBXO11 (F-box protein 11)
- NISCH (nischarin)
- SALL4 (spalt like transcription factor 4)
- FGFR1 (fibroblast growth factor receptor 1)
- IDUA (alpha-L-iduronidase)
- TP73 (tumor protein p73)
- SH3PXD2B (SH3 and PX domains 2B)
- E2F4 (E2F transcription factor 4)
- LMNA (lamin A/C)
- TGIF1 (TGFB induced factor homeobox 1)
- RPL38 (ribosomal protein L38)

Further genes annotated to more specific terms (39):
ALB, ARPC4, BMP1, BMP4, BMP6, BMP7, BMP8A, CALD1, CHD7, COL3A1, DOCK8, DSTN, FGF10, FGF3, FGF6, FLT1, FN1, GLB1, GUSB, IL22, IL4, IL4R, KDR, LCP1, LTF,
MAPK8, MMP2, MMP3, MMP9, NCF2, NLRP12, OXGR1, PTAFR, S100A8, S100A9, SCNN1A, SCNN1B, SCNN1G, TLR7

Disease: otitis media
A otitis which involves inflammation of the middle ear.
Identifier: DOID:10754
Synonyms: A2ML1-RELATED CONDITION; COME/ROM; Middle Ear Inflammation; OMS
Parent terms: is a middle ear disease; is a Otitis
Child terms with annotated genes: mastoiditis (4); suppurative otitis media (5); Acute Otitis Media (29); Otitis Media with Effusion (25)
